Organism: Homo sapiens
Source: Enrichr library Rare Diseases AutoRIF Gene Lists
Set type: genes associated with a disease
Resource: https://amp.pharm.mssm.edu/geneshot/

Genes (11):
COIL, COL1A2, CPLANE1, GAL, GBE1, OFD1, PKD2, PKHD1, RAPSN, SELL, TMEM216

Gene set: Orofaciodigital syndrome 11
